Organism: Sus scrofa
Source: Gene Ontology annotations
Aspect: biological process
Evidence codes: IEA electronic annotation

Genes annotated directly: involved in, IEA (6):
BLOC1S2 EPHB1 HEATR1 MELK TRIM3 TRNP1

Further genes annotated to more specific terms (21):
- AKNA (AT-hook transcription factor)
- ARHGEF2 (Rho/Rac guanine nucleotide exchange factor 2)
- ATF5 (activating transcription factor 5)
- DCT (dopachrome tautomerase)
- DISC1 (DISC1 scaffold protein)
- EML1 (EMAP like 1)
- KCNA1 (potassium voltage-gated channel subfamily A member 1)
- KIF14 (kinesin family member 14)
- NFIB (nuclear factor I B)
- NUMB (NUMB endocytic adaptor protein)
- NUMBL (NUMB like endocytic adaptor protein)
- PCM1 (pericentriolar material 1)
- PLXNB2 (plexin B2)
- SHH (sonic hedgehog signaling molecule)
- SIX3 (SIX homeobox 3)
- SOX5 (SRY-box transcription factor 5)
- TEAD3 (TEA domain transcription factor 3)
- WNT1 (Wnt family member 1)
- WNT2 (Wnt family member 2)
- WNT3A (Wnt family member 3A)
- WNT7A (Wnt family member 7A)

GO term: neural precursor cell proliferation
The multiplication or reproduction of neural precursor cells, resulting in the expansion of a cell population. A neural precursor cell is either a nervous system stem cell or a nervous system progenitor cell.
Identifier: GO:0061351
Parent terms: is a cell population proliferation
Child terms with annotated genes: neuroblast proliferation (10); cell proliferation in hindbrain (2); cell proliferation in forebrain (11); cell proliferation in midbrain (3)
